phagolysosome membrane
Mus musculus, Gene Ontology annotations

The lipid bilayer surrounding a phagolysosome.

Identifier: GO:0061474
Parent terms: is a lysosomal membrane; is a phagocytic vesicle membrane; part of phagolysosome
Aspect: cellular component
Evidence codes: IDA direct assay; IMP mutant phenotype; ISO sequence orthology; ISS sequence or structural similarity

Genes annotated directly (4):
- Lamp1 (lysosomal-associated membrane protein 1): located in, IDA (part of macrophage) PMID:23395172
- Mpeg1 (macrophage expressed gene 1): is active in, ISS; ISO
- Pfpl (pore forming protein-like): is active in, ISO
- Slc48a1 (solute carrier family 48 (heme transporter), member 1): is active in, IMP PMID:23395172
